Compounds and their targets, Probes & Drugs
Organism: Homo sapiens

PD134334: BRD4 (biochemical pActivity 5.52); PLK1 (biochemical pActivity 7.27); BRDT (biochemical pActivity 4.58)
PD145348: BRD4 (biochemical pActivity 5.58)
PD144879: BRD4 (biochemical pActivity 5.6); BRD9 (biochemical pActivity 7.4)
PD145404: BRD4 (biochemical pActivity 5.6); BRDT (biochemical pActivity 5.25)
PD241653: BRD4 (biochemical pActivity 5.64)
AW68: BRD4 (biochemical pActivity 5.66)
PD144645: BRD4 (biochemical pActivity 5.66; cellular pActivity 5.35)
PD243055: BRD4 (biochemical pActivity 5.68)
PD145186: BRD4 (biochemical pActivity 5.7); BRD2 (biochemical pActivity 5.6); BRD3 (biochemical pActivity 5.75)
BRD4-IN-4: BRD4 (biochemical pActivity 5.72)
METTL3-IN-9: BRD4 (biochemical pActivity 5.73)
PD163965: BRD4 (biochemical pActivity 5.75)
PD119783: BRD4 (biochemical pActivity 5.75); BRD3 (biochemical pActivity 5.96); BRD2 (biochemical pActivity 5.77)
PD144996: BRD4 (biochemical pActivity 5.77)
PD242792: BRD4 (biochemical pActivity 5.77)
PD145003: BRD4 (biochemical pActivity 5.8)
PD145007: BRD4 (biochemical pActivity 5.8)
PD144882: BRD4 (biochemical pActivity 5.8); BRD9 (biochemical pActivity 7.4)
PD144677: BRD4 (biochemical pActivity 5.82)
PD145182: BRD4 (biochemical pActivity 5.89); BRD2 (biochemical pActivity 6.1); BRD3 (biochemical pActivity 6.16)
PD144654: BRD4 (biochemical pActivity 5.8; cellular pActivity 5.68)
PD144884: BRD4 (biochemical pActivity 5.9); BRD9 (biochemical pActivity 7.1)
PD119785: BRD4 (biochemical pActivity 5.92); BRD2 (biochemical pActivity 5.96); BRD3 (biochemical pActivity 6.1)
PD145408: BRD4 (biochemical pActivity 5.92); BRDT (biochemical pActivity 5.33)
PD144632: BRD4 (biochemical pActivity 5.96; cellular pActivity 5.8)
PD144662: BRD4 (biochemical pActivity 5.98)
PD144666: BRD4 (biochemical pActivity 5.99)
PD145205: BRD4 (biochemical pActivity 6.0); BRD2 (biochemical pActivity 5.82); BRD3 (biochemical pActivity 6.0)
PD081578: BRD4 (biochemical pActivity 6.01); PLK1 (cellular pActivity 8.16)
PD241571: BRD4 (biochemical pActivity 6.06)
PD241586: BRD4 (biochemical pActivity 6.06)
PD145414: BRD4 (biochemical pActivity 6.06); BRDT (biochemical pActivity 5.72)
PD144667: BRD4 (biochemical pActivity 6.09)
PD145015: BRD4 (biochemical pActivity 6.1)
PD144994: BRD4 (biochemical pActivity 6.12)
PD241570: BRD4 (biochemical pActivity 6.14)
ML118 Analog: BRD4 (biochemical pActivity 6.17)
PD144992: BRD4 (biochemical pActivity 6.19)
FL-411: BRD4 (biochemical pActivity 6.2); BRD2 (biochemical pActivity 4.61)
PD145203: BRD4 (biochemical pActivity 6.24); BRD2 (biochemical pActivity 6.3); BRD3 (biochemical pActivity 6.45)
